Organism: Caenorhabditis elegans
Source: WormEnrichr library Coexpression Predicted GO Molecular Function 2018
Set type: genes predicted for the term from their co-expression with genes already linked to it

Genes (200):
tyra-3, unc-7, npr-26, ncx-4, klp-13, cest-19, dat-1, cho-1, exc-7, kvs-2, acr-2, rab-3, npr-23, gbb-2, mec-4, F43C9.2, cdk-14, ric-19, daf-7, ptb-1, osm-5, shw-1, egl-21, unc-30, lgc-30,
nhr-258, aex-6, F21D12.3, unc-2, nmr-1, aqp-4, abts-3, plc-1, lgc-38, gar-2, sbt-1, cat-1, acr-9, unc-8, cup-4, twk-48, rab-37, unc-49, lgc-28, glr-5, unc-14, unc-43, sem-4, pitp-1, lgc-25,
daf-37, mec-3, cdkl-1, lgc-34, twk-29, arrd-17, unc-13, gsa-1, dhhc-11, inx-18, capa-1, gar-1, npr-27, shl-1, acr-15, unc-3, pag-3, tba-6, kcnl-1, lgc-58, mec-7, unc-86, gnrr-4, tyra-2, che-7,
aptf-1, dyf-18, cal-4, lgc-55, twk-3, M03C11.1, dop-5, avr-14, syd-1, unc-18, acr-12, mdl-1, scd-2, unc-103, lgc-36, cmk-1, rrc-1, tbc-18, exp-2, rgs-1, unc-77, ceh-31, mapk-15, jkk-1, tag-180,
gar-3, unc-115, sra-12, npr-3, clip-1, glr-1, ser-7, mgl-3, npr-16, lron-14, mec-12, lim-4, unc-9, ptp-3, kvs-1, mec-10, acr-14, cha-1, mec-2, egl-2, flp-1, snt-1, lgc-4, unc-47, glr-8,
unc-104, mec-1, twk-43, Y42A5A.1, mec-17, flp-9, unc-10, unc-25, irk-1, kcnl-3, ckr-2, ugt-56, tbc-16, aex-3, tbc-8, unc-80, shk-1, ptl-1, lgc-12, ubc-17, pde-4, kcnl-4, amt-3, dop-2, tom-1,
mps-1, sup-9, ccb-1, flp-11, twnk-1, lgc-39, ida-1, lgc-23, cpna-5, stn-1, pde-1, deg-3, unc-58, lgc-56, lgc-26, trk-1, F26E4.3, twk-17, sulp-1, ser-2, lgc-46, tmc-1, gpa-7, glc-3, seb-3,
slo-2, lev-1, kin-29, Y57G11C.22, snt-7, cka-2, glc-4, unc-38, unc-36, pdfr-1, snt-4, dop-3, inx-1, sad-1, gbb-1, npr-18, F10E7.9, lgc-57, H10E21.5, jnk-1, unc-73, tig-2, egl-19, slo-1, marc-5

Gene set: acetylcholine-gated cation-selective channel activity (GO:0022848)
